GO term: postsynaptic density, intracellular component
Species: Gallus gallus
Database: Gene Ontology annotations
Description: A network of proteins adjacent to the postsynaptic membrane forming an electron dense disc. Its major components include neurotransmitter receptors and the proteins that spatially and functionally organize neurotransmitter receptors in the adjacent membrane, such as anchoring and scaffolding molecules, signaling enzymes and cytoskeletal components.
Identifier: GO:0099092
Parent terms: is a postsynaptic specialization, intracellular component; part of postsynaptic density
Aspect: cellular component
Evidence codes: IBA biological aspect of ancestor; IEA electronic annotation

Genes annotated directly (3):
- PRR7 (proline rich 7, synaptic): is active in, IBA
- PSD (pleckstrin and Sec7 domain containing): located in, IEA
- TANC1 (tetratricopeptide repeat, ankyrin repeat and coiled-coil containing 1): is active in, IBA

Genes annotated directly: is active in, IEA (4):
CTNNB1, PTK2B, IQSEC1, DLGAP2
